GTEx SmallIntestine 20-29 vs 30-39
Homo sapiens, Harmonizome dataset GTEx Tissue-Specific Aging Signatures

aging signature described by "GTEx [Tissue] [Background Age] vs [Sample Age]" (Genotype Tissue Expression)

Set type: tissue sample
Association: gene-tissue sample associations by differential expression of gene across tissue samples
Measurement: gene expression by RNA-seq

Increased expression (250):
BLTP1, KLHDC2, BSDC1, CEP104, FOXO4, NBAS, RNF123, CNST, RTCA-AS1, SDHAP1, HECTD4, ZMYND8, MIA3, ZNF252P, VWA8, LINC00674, ZSWIM8, MKLN1, APC, PIAS1, SRRM2, COG1, HOXB-AS2, NIPAL3, ZNF541,
PPP2R2D, MAPKBP1, CAPN7, ANK3, FLII, SMARCC2, PRKAB2, KMT2C, USP19, FAM193A, ATG9A, ARHGAP35, TSHZ1, PSEN2, SAP30L, ADCY9, WBP2, ARG2, LRFN3, UCKL1-AS1, HERC2, LINC00294, TMLHE, ALDH6A1, PINK1,
AHNAK, DYNC2I1, XPC, NCOA6, EXOC3, NCOR1, FBXO31, KIAA0232, NEK10, TMT1A, AUH, HERC3, HAGH, NDUFA6-DT, CEP350, TCP11L1, EP300, GALT, USP9X, DHFR2, UBE3B, RMND5A, PIGCP1, GOLGA8O, PRUNE1,
TSC2, VPS13D, ATXN7L1, ATG4B, NFKBIL1, CASTOR3P, AFF1, NPIPA2, UBR4, LRRC37A16P, DYNC1H1, DPY19L2P3, SLFNL1, HIPK3, PDE4DIP, USP40, BRPF3, RAB11FIP3, MIEF2, ZC3H13, STAMBP, LIN52, ETFBKMT, RPS6KA5, SIDT2,
MXI1, PIGZ, CASTOR2, PDK2, MTND1P23, SLFNL1-AS1, PLEKHA1, FOXN3, SPSB1, SMAD4, VPS4A, AP5B1, SLC9A6, LRPAP1, MZF1-AS1, ATP1A1-AS1, TOPORS, RGP1, RNF185, GIGYF2, CLOCK, GOLGB1, AHCYL1, FLNB-AS1, ZNF320,
SIPA1L1, ACBD4, SLC4A7, ZER1, CPEB3, CAMTA2, ECPAS, RAPH1, LONP2, KDM3A, PHOSPHO2, TRAPPC12, RIMKLBP2, BTD, PLEC, ZMIZ1, SLC46A1, SLC31A2, UPF3AP3, SEC23A, HOOK3, TIRAP, SNX13, STAU2, GOLGA1,
SMYD4, ARHGAP5, UBE4A, MIB2, PURA, ZHX1, TCF25, TBC1D17, SERAC1, CIPC, WDR6, PPP2R3A, COQ6, DENND4C, TENT4B, CCDC144CP, CAB39, NBEAL1, BTBD7, PDK3, KIAA1191, GNPTG, THNSL2, CCDC85C, RALGAPB,
VPS13A, NF1, U2AF1, ABCB5, STK24, ZC3H14, KIAA0513, WDR13, BRD3, TIPARP, USP12P1, CATSPER2P1, TMEM115, IGF2R, KLF7, MINDY1, PEX6, ACADM, ENPP4, NCK2, PAFAH1B1, RSPH3, SLC25A23, ALAD, HUWE1,
TAFA2, PCSK7, ZNRF2P2, MAN2A1, IRF2BP1, EIF4E3, GLYR1, ECHDC2, UBL3, KAT6A, KIZ, MTFR1L, FAM168B, RAC1P2, WDTC1, GTF2IP4, ABHD4, BRD1, SLC26A1, IGBP1, SLC2A14, RHOBTB2, RAF1, NLRX1, TMEM232,
THTPA, EGLN1, ABCA2, TPRG1L, NBPF1, SOS2, RB1CC1, DMXL1, MED29, ZBTB38, PI4KA, DNAJC21, INTS11, ZBTB16, ADPRHL1, BCO2, EXOC6B, SNX19, RUNDC3B, ACAD11, FAM161B, FKBP5, THSD4, SYNJ2BP, ACO2

Decreased expression (250):
CFAP20, CSTA, S100A11, DSCC1, RFC3, ZNF185, TNFAIP2, HAUS1, RHBDL2, CXCL1, TNFSF13B, HCK, RASGRP4, SLC25A17, DACT2, ROBO2, KNSTRN, KLK13, NPM3, NLRC4, GLIDR, ZNF100, NDC1, RUFY4, NME1,
MCM6, NUDT1, CLEC7A, STRIP2, WDHD1, G0S2, NCAPG2, NCF2, MMP1, CD300C, CSF2RA, LGR6, SIGLEC1, RANBP1, H2AZ1, SNRPD1, AIF1, RFC2, STMN1, MIR503HG, LSM5, CLEC4A, SLC1A4, CENPH, CENPU,
CLEC10A, TYROBP, FCER1G, FKBP1A, PCNA, ILF2, ADAM12, ADAP2, MNDA, TYMP, MSH2, GINS3, NPC2, LTF, FAM81A, MS4A6A, ZWILCH, C1QA, CTSC, ATG7, CCNA2, SEMA4A, PTGES, CCL20, SNRPF,
PSAT1, RFC5, RUMY1, FSCN1, FOLR2, SH3RF3, BRCA1, MTHFD1L, TNFRSF4, ALYREF, CXCL9, CCDC34, TRPV4, C1QB, PLK4, VRK1, SHCBP1, ZBTB46, TLR4, RUNX1, DTYMK, RPL7AP30, CHEK2, MCM3, RHNO1,
IGKV2D-40, DDIAS, EMILIN2, GCA, BBLN, SPCS3, EMID1, WARS1, FCGR2A, ERI1, HPRT1, CTHRC1, CD209, GNL3, EXO1, ADGRE2, PAICS, CYB5R2, PTMA, FOXQ1, NUP50-DT, HELLS, SNRPE, PTTG1, CDC6,
BUD23, P2RY13, ZNF367, IGSF6, PPIA, SLC22A31, KPNA2, PPIH, PDCD1LG2, FUT8, GBP1P1, MMP3, SHMT2, DKC1, HS3ST3B1, GNA15, RNASEH2A, CLIC6, FZD10, IL36R, CKS2, CKAP2, MAD2L1, FEN1, CDCA5,
CDCA4, HK3, FIRRE, PLAU, BCL6B, NUP93, SNRNP40, NFKBIE, CSTF3, DCAF13, TMED3, CFH, SPDL1, SKA3, IGHV1-2, ITPA, TP53, RPL7P9, SCLT1, ITGAM, CD24, GGH, MSC, LAMP3, MIS18A,
TYMS, CDC25A, MANF, FBL, PADI4, ATP6V1C2, GINS2, LINC00900, PLEK, TLR8, MTFR2, CCL18, EEF1E1, ASB9, NUP37, KIF11, CDK1, LMNB1, BCL2A1, LILRB3, MARCKSL1, IL15RA, RPLP0, TPM3P6, ANP32E,
DCLRE1B, RPLP0P6, CLIC2, LY96, HMGB2, RRM2, LRRC36, FANCI, SEC61B, TAGLN2, IFI30, CLEC2B, NIFK, IGKV2-40, LYAR, CPSF3, CDKN3, IDO1, SGO2, POLB, UTP18, MCM10, CMKLR1, ATP8B4, CCNF,
GBP4, SSR2, TOMM34, HSPA14, MRPL17, GABRD, C1QBP, MIR4435-2HG, PTK7, HAPLN3, CDC45, GPX1, MYB, PLA2G15, CXCL14, DOK2, IMPDH2, PRR11, KIF20B, MND1, YIF1B, CD200, CCNB1, STAC3, EVA1A
